Set: PMC3724885-pone.0069721.s007.docx-0-Table S2 520 Genes Down-Regulated In R-DCKO Vs Cre Negative
Species: Homo sapiens
Database: Enrichr library Rummagene signatures
Study: PMC3724885
Set type: gene sets mined from supplementary tables of open-access papers
Resource: https://rummagene.com/

Labelled down (357):
ABCA4, ABCG4, ABHD14A, ACADVL, ACSL1, ADAM32, ADCY6, ADGRL4, ADIPOR1, ADRB2, AGPAT5, AHCYL1, AIPL1, AKAP6, AKNA, ALOX5AP, ANKRD33, ANO2, AP2A2, AQP1, ARHGAP24, ARID3B, ARL6, ARMC9, ARSG,
ATG16L1, ATP1B2, ATXN1, B4GALT1, BBS5, BBS7, BICDL1, BIN1, BMP15, BSG, CABP4, CACNA1F, CACNA2D4, CAMK1D, CAMKK1, CAMTA2, CASZ1, CCDC126, CCDC86, CCKBR, CCN4, CD276, CDHR1, CDR2, CDS1,
CERS4, CFAP263, CHRNA6, CHRNB1, CHST1, CHST3, CITED2, CLDN23, CLN3, CLTRN, CNGA1, CNGB1, CNKSR1, COL20A1, COL23A1, COL26A1, COL5A1, CPLX4, CPM, CRB1, CROCC, CRX, CST3, DCUN1D3, DDHD1,
DDIT4, DGKE, DHH, DHRS3, DLC1, DLG4, DNAI4, DOC2B, DPYSL3, DRD4, DUSP7, DYNLRB2, DYRK2, EBPL, ELFN1, ELOVL4, EML3, EPS8, ESRRB, EXOC3L1, EXT1, FAM110A, FANCE, FBXO27, FBXO36,
FEZF2, FLCN, FOS, FRAT2, FSCN2, GADD45A, GALNT10, GANC, GAS6, GAS7, GLB1L2, GLDC, GLO1, GLP2R, GNAT1, GNAZ, GNB1, GNB5, GPC3, GPSM1, GRINA, GRK1, GRM8, GRTP1, GTF2F2,
GUCA1B, GUK1, HCLS1, HEATR5A, HEG1, HEMK1, HMGN1, HOOK3, HR, HS3ST3B1, HSPB6, HTRA1, ICMT, IER3, IGSF9, IMPDH1, IMPG1, IMPG2, INSM1, IPMK, JAM2, KANK1, KCNB1, KCNJ14, KCNK1,
KCNV2, KLF9, KLHDC8B, LBH, LCN2, LDHA, LGMN, LLGL2, LMBR1L, LNX2, LPCAT2, LRIG1, LRRC1, LRRC2, LRRC46, LRRC8A, MAK, MAN2A2, MAP4K3, MBNL1, MC1R, MNS1, MPP4, MREG, MYBPHL,
MYLK, MYO10, MYO1G, MYO7A, MYRIP, NEDD4L, NME5, NPHP4, NPTX2, NRCAM, NRL, NRM, NT5E, OPTN, OSBP2, OSGEP, OTUD7B, PANK4, PCBP3, PCBP4, PCDH15, PCDHGA4, PCP4L1, PDC, PDE6A,
PDE6B, PDE6G, PELI3, PEX5L, PFKFB2, PIAS3, PIGZ, PIK3R1, PIP4K2C, PITPNM3, PKD1, PKM, PLA2G5, PLAGL2, PLCD3, PLCH2, PLEKHA2, PLEKHA6, PLEKHB1, PLEKHB2, PLEKHF2, PLEKHG3, PLK1, PLPP2, PLXNA2,
PMM1, PNPLA3, POLG2, PPARGC1A, PPARGC1B, PPEF2, PPP1R3C, PPP3CC, PRICKLE1, PRKAB1, PRMT7, PRPH2, PSD2, PSKH1, PTP4A3, PTPN21, PWWP2B, RABGEF1, RAMP3, RAPGEF5, RASL11A, RBP3, RCVRN, RD3, RDH12,
REEP6, RGS16, RGS9BP, RHO, RHOBTB1, RHOT1, RHOT2, RHPN1, RIMS2, RNF207, ROM1, RORB, RP1L1, RPGRIP1, RPH3A, RRP1B, RTBDN, RTN4RL2, SAMD11, SAMD7, SAXO6, SCARA3, SCARF2, SDC4, SDK1,
SEMA3F, SERINC4, SGTB, SHISA2, SLC16A6, SLC17A7, SLC18A3, SLC19A1, SLC1A7, SLC24A1, SLC24A4, SLC25A18, SLC25A25, SLC25A33, SLC25A35, SLC38A3, SLC38A6, SLC4A7, SLC6A1, SLC6A6, SLC7A8, SLCO4A1, SNRK, SNTA1, SNTB2,
SNTG2, SPG7, SPON2, SPRY3, SSU72, STAC2, STARD7, STK17B, STK35, STK36, STX3, SUPT16H, SUSD3, SYNM, SYT1, TAOK3, TAPT1, TDRD7, TDRD9, TGM4, TIMM44, TMEM106C, TMEM108, TMEM138, TMEM35A,
TMEM86A, TMOD1, TNFAIP3, TNFSF12, TNFSF12-TNFSF13, TNNT1, TOB2, TRAFD1, TRIM36, TSPAN7, TTC8, TTLL3, TTYH1, TUBE1, TULP1, UBTD1, UBXN11, UNC119, USP2, USP6NL, VASN, VLDLR, VPS37C, VTN, WDR17,
WDR31, WHRN, WNT9B, XRCC6, YBX3, ZC3H3, ZDHHC7
